# Di Guglielmo's syndrome

Organism: Homo sapiens
Source: Enrichr library Rare Diseases GeneRIF Gene Lists
Set type: genes associated with a disease
Resource: https://www.ncbi.nlm.nih.gov/gene/about-generif

Genes (164):
ABCB1 ABCG2 ABL1 ADD2 ADD3 AKT1 ALAD ALDH1A1 ALDH1A2 ALOX12 ALOX5 ANXA1 AQP1 ATP6AP2 AURKA BACH1 BCR BNIP3L BTRC BUB1B C9 CASP3 CD44 CDKN1A CEBPA
CSF2 CTCF CTNNB1 CXCL8 DDX41 DGKA DLX1 EGR1 ELANE EPAS1 EPB41 EPO EPOR ERBB3 ERG EXOSC5 F2RL2 FECH FERMT2 FLI1 FLT3 FOXA2 FTH1 FUT8 GAB1
GADD45A GATA1 GATA2 GHRL GNA15 GNAS GSTA4 GSTK1 GSTP1 GYPA HBB HBE1 HBFQTL2 HBG1 HDAC1 HDAC2 HEMGN HEXIM1 HLA-G HSPA9 IL15 IL15RA IL2 IL21 IL2RB
IL3RA IL5RA ILF3 INHBA ITGA2B ITGB3 JAK2 JUND KCNN4 KIT KITLG LPAR2 LPAR3 LYN MAPK8 MCL1 MCM7 ME2 MECP2 METAP2 MIR144 MIR150 MIR155 MIR193B MIR451A
MIR486-1 MRTFA MTOR MYB MYCN NFE2 NR2C1 NR2C2 NUP214 PAWR PCM1 PDLIM1 PF4 PIK3CA POU2F1 POU5F1 PPARG PRDX1 PRDX2 PRDX3 PRDX6 PRKCA PRKCB PRNP PTBP3
PTEN PTGIR PTGS2 PTK2B PTPMT1 RAB14 RDH11 RELN RHD RPL11 RUNX1 RUNX1T1 SHH SIN3A SIRT1 SLC22A1 SLC4A1 SLC7A6 SMAD4 SMAD7 SMARCA5 SPI1 SRC STAT1 STAT3
STMN1 TBXA2R TFCP2 TGFB1 TGM2 TIMP1 TOP2A TP53 TP73 TRIM35 TRPV6 VENTX WT1 ZFPM1
